Organism: Mus musculus
Source: Rat Genome Database disease ontology annotations
Evidence codes: IEP expression pattern; IMP mutant phenotype; ISO sequence orthology

Genes annotated directly (8):
- Cebpb (CCAAT/enhancer binding protein beta): susceptibility, IMP PMID:26317211
- Dock8 (dedicator of cytokinesis 8): ISO from ClinVar
- Glb1 (galactosidase, beta 1): ISO from ClinVar PMID:25741868
- Il23a (interleukin 23, alpha subunit p19): severity, IMP PMID:19204111
- Lcn2 (lipocalin 2): IEP PMID:24343647
- Ltf (lactotransferrin): ISO from CTD PMID:16640825
- Stat3 (signal transducer and activator of transcription 3): ISO from ClinVar
- Zc3h12a (zinc finger CCCH type containing 12A): IMP PMID:26320658

Shown not to apply (1):
- Lcn2 : no association, IMP PMID:24343647

Disease: oral candidiasis
A candidiasis that involves fungal infection of the mucous membrane of the mouth by Candida species, which is characterized by thick white or cream-colored deposits on inflamed mucosal membranes.
Identifier: DOID:14262
Synonyms: candidiasis of mouth; Oral Candidiases; Oral Moniliases; Oral Moniliasis; oral thrush; Thrush
Parent terms: is a candidiasis; is a mouth disease
